Pachygyria
Homo sapiens, Enrichr library Rare Diseases AutoRIF ARCHS4 Predictions

Set type: genes associated with a disease
Resource: https://amp.pharm.mssm.edu/geneshot/

Genes (200):
ACTR1A, ADCY1, ADGRB2, ADGRL1, AGAP1, AKAP6, ANK2, AP2B1, APBA1, APBA2, APBB1, APLP1, APP, ARHGAP21, ARHGAP33, ARHGAP35, ARNT2, ASPNAT, ATCAY, ATP1A3, ATP6V0A1, ATP9A, B3GAT1, B4GALNT4, B4GAT1,
BMERB1, BRSK1, BRSK2, BSN, C14orf132, CACNG7, CADM3, CADM4, CALM3, CDC42BPB, CDK5R1, CELF3, CELSR2, CELSR3, CEP170, CLASP2, CLCN4, CLIP2, CLIP3, CLSTN3, CORO2B, CRMP1, CTIF, CTNNA2, CTNND2,
DBN1, DCLK1, DCLK2, DCTN1, DIRAS1, DLG4, DLGAP1, DNAJC6, DNM1, DOCK3, DPYSL3, DPYSL4, DPYSL5, DYNC1H1, DYNC1LI2, ENC1, ENO2, EPB41L1, FAM131B, FAM168A, FAM171A2, FAM219A, FEZ1, FNBP1L, FXYD6,
GABBR1, GALNT17, GDI1, GNAO1, GNB1, GPRC5B, GPRIN1, HPCAL4, INA, KCNQ2, KIF1A, KIF1B, KIF3C, KIF5A, KIF5C, KLC1, KLC2, L1CAM, LLGL1, LMTK3, MAGED4B, MAP1A, MAP2, MAP4, MAPK8IP1,
MAPK8IP2, MAPRE3, MAPT, MARCKSL1, MEGF8, MEIS3, MPP2, MTCL2, MTURN, MVB12B, NACAD, NAPB, NCAM1, NCDN, NCS1, NDFIP1, NDRG4, NFASC, NGRN, NLGN2, NMNAT2, NRCAM, NRXN2, NSG2, NYAP1,
OLFM1, PAFAH1B1, PALM, PCBP4, PCSK1N, PDZD4, PFN2, PNMA1, PNMA2, PNMA8A, PODXL2, POU3F3, PPFIA3, PPP2R1A, PPP2R5B, PREPL, PRRC2B, PTPN5, PTPRD, PTPRS, QKI, RAB3A, RAB6B, RBFOX2, REEP2,
RIMS3, ROBO1, RP3-403A15.5, RTN1, RTN3, RUFY3, RUSC2, SCAMP5, SCD5, SCRN1, SEPTIN3, SEZ6L2, SHC3, SLC22A17, SLC6A1, SLC8A2, SNAP91, SPTAN1, ST8SIA2, STMN3, STOX2, STX1B, STXBP1, SULT4A1, SV2A,
SYP, SYT1, SYT11, TAFA5, TAGLN3, THRA, TMEM151B, TMEM59L, TMOD2, TNPO2, TRIM2, TSPAN7, TUBA1A, TUBB, TUBB2A, TUBB2B, TUBB3, UCHL1, UNC13A, USP11, USP22, YWHAE, YWHAG, YWHAH, ZFYVE9
